Gene list: TG(24:0/22:2(13Z,16Z)/22:6(4Z,7Z,10Z,13Z,16Z,19Z))
Species: Homo sapiens
Database: Harmonizome dataset HMDB Metabolites of Enzymes
Link: http://www.hmdb.ca/metabolites/HMDB47507
Set type: metabolite
Association: protein-metabolite associations by manual literature curation
Measurement: association by literature curation

Genes (34):
CPT2, PLB1, APOB, PNPLA3, DGAT1, APOE, LPL, PNLIPRP1, APOA4, P4HB, MOGAT3, PNPLA4, LIPG, LIPA, MGLL, APOC3, CPT1B, MTTP, CEL, PNLIPRP2, CPT1A, LIPF, LIPC, SLC27A1, APOA1,
APOA5, CETP, CES1, MOGAT2, DGAT2, CD36, MOGAT1, PNLIP, LIPE
